Epithelial cell, Bladder
Homo sapiens, CellMarker 2.0

Cell Ontology: CL:0000066
Papers: Enhanced detection of bladder cancer using the epithelial surface marker epithelial membrane antigen: a preliminary report. Journal of occupational medicine. : official publication of the Industrial 1990 (PMID 2074517) | Single-Cell Transcriptomic Map of the Human and Mouse Bladders. Journal of the American Society of Nephrology : JASN 2019 (PMID 31462402)
Tissue: Bladder
Condition: normal

Marker genes (3):
- KRT19 (keratin 19): experiment (PMID 31462402)
- ETFA (electron transfer flavoprotein subunit alpha): reported as EMA; experiment (PMID 2074517)
- KRT18 (keratin 18): experiment (PMID 31462402)
